Relations of Homo sapiens DLG3 in MSigDB transcription factor motif sets, through Pathway Commons

DLG3 has its expression controlled by CUX1; E2F1; E2F4; GTF3A; LEF1; MAFG; MAZ; MYB; NF1; NFE2L1; NR3C1; OR5I1; PAX2; PAX4; PCBP1; PGR; SP1; SREBF1; TEAD1; TFDP1; TFDP2; YY1; ZBTB18.